trichohepatoenteric syndrome 1
Xenopus tropicalis, Alliance of Genome Resources disease annotations

A trichohepatoenteric syndrome that has material basis in homozygous or compound heterozygous mutation in the TTC37 gene on chromosome 5q15.

Identifier: DOID:0111415
Synonyms: SKIC3-RELATED CONDITION; THES1; TTC37-RELATED DISORDERS
Parent terms: is a trichohepatoenteric syndrome
Evidence codes: IEA electronic annotation

Associated genes (1):
- skic3 (SKI3 subunit of superkiller complex): implicated via orthology, IEA based on SKI3 (Sce), SKIC3 (Hsa)
